MYOG (myogenin)
Homo sapiens, TFLink, small-scale evidence

Targets (2):
- ACACB (acetyl-CoA carboxylase beta): electrophoretic mobility shift assay, inferred by curator [HTRI, TRRUST]; PMID 29087512, 22900683, 11076940
- MYEF2 (myelin expression factor 2): inferred by curator [TRRUST]; PMID 1656214, 29087512
